Organism: Homo sapiens
Source: ChEA3 tissue library, heart
Content: genes co-expressed with the factor in samples of this tissue

Co-expressed genes (300):
MYBL2, ESPL1, GTSE1, CDCA3, CCNB2, LMNB1, RAD54L, TIMELESS, CDCA5, SPAG5, CDCA8, FANCA, MCM7, NCAPH, KIF4A, MCM6, UBE2C, KPNA2, TYMS, SACK1D, SMARCD1, CDC25A, RMI2, KIFC1, TK1,
CDC25C, ZWINT, MCM2, BUB1B, CENPM, LIG1, HMGB3, VANGL2, GINS2, RNASEH2A, CDC6, CLN6, TCF3, CCNB1, CDC20, PLK1, POLA2, GINS1, DDX11, PAFAH1B3, RACGAP1, LMNB2, KIF20A, RRM2, DTYMK,
CDC45, EZH2, KIF23, PCNA, TRIP13, POC1A, FANCI, NRM, PSRC1, CEP72, SRSF2, DDIAS, SKA3, PASK, PTTG1, HJURP, TTLL4, ARHGAP19, MEX3A, DLGAP5, NCAPG2, H2AZ1, CSRP2, IQGAP3, GMNN,
PAICS, MCM10, CIT, HASPIN, POLE, KIF2C, HIC2, CHEK1, RFWD3, APEX1, CDCA4, H2AX, TUBB, PKMYT1, TRAIP, NUP62, SSRP1, FBL, RFC3, NUP210, KHDRBS1, SMARCA4, AURKA, PHGDH, PATZ1,
RFC5, INAVA, HAPLN4, DEPDC1B, FANCD2, CHTF18, FBXO5, BORA, PTBP1, RUVBL1, CENPH, KDM1A, RIBC2, CDCA7, PLK4, DTL, CCNA2, PRC1, NONO, NEMP1, IGLON5, EXO1, KDM2B, MACROH2A2, SAE1,
ORC1, NKAIN1, KCTD15, NUP188, SLBP, RCC2, KRT8, SMARCB1, DYNLL1, SACK1H, SPDL1, KNSTRN, AUNIP, JPT2, SINHCAF, UGT3A2, HNRNPUL1, CKS1B, TEDC2, STIL, DCLRE1B, INCENP, E2F1, SLC5A6, GEMIN4,
BCL9, E2F2, EFNA4, CDK4, LRRTM1, ZNF48, SRSF7, CCT2, MASTL, SV2A, NUF2, FSCN1, BLMH, BUB1, CACNG4, CBX1, NLGN3, PSMC3IP, PRIM1, TTI1, NECTIN2, ZC4H2, UNG, ALDH7A1, GYG2,
NINL, RPL6, AAAS, CTCF, MCM3, CSE1L, FBN3, SKA1, ZNF93, BRD8, DNMT3A, PRR11, DBF4B, LAS1L, RRP1B, CELSR3, CDC7, CELF3, TPX2, NCAPG, SFPQ, CCNE1, SAP130, NELFA, NUP85,
TGIF2, HROB, MGME1, MSH2, MDK, SNRNP200, RPL10A, HNRNPM, KIF18A, IGF2BP2, CHEK2, NUDT10, CCDC77, SMC3, TRIM28, DSCC1, SLC25A13, PIMREG, SNRPA, SRC, CCNJ, CENPU, RNF44, LPAR2, CSNK2A2,
SALL3, ACTL6A, GPR19, SSBP3, ZMYM3, DLG5, DPYSL5, CGN, RAN, ATAT1, HMGB2, CKS2, EDC3, PFAS, GPC2, BUD13, PIANP, GTF3C2, ARHGAP11A, NOLC1, SAPCD2, SRSF3, NME4, DPF1, PNN,
SYNGAP1, CPSF1, KIF22, EWSR1, ARHGAP39, COPS7B, ZIK1, CTNND1, NRP2, CDH24, CACNA2D2, CAD, RBM12, RAD51AP1, ZNF618, COL26A1, RPL7A, RPS10, RNPS1, NUP50, SNRPB, HMGN1, POLDIP3, CPSF3, SLC4A8,
FGFR3, UHRF1, ZBTB39, AURKB, MYCN, XRCC5, CGNL1, C4orf46, MARCKSL1, CSTF2, EPHB2, KRT18, CHAMP1, IPO9, EFNA2, TMSB15A, FARP1, HUNK, WDR5, PIF1, SGPL1, NIPSNAP1, LYPD6, EEF1G, PTMS

Transcription factor: FOXM1 (forkhead box M1)
